GO term: hydrolase activity, hydrolyzing N-glycosyl compounds
Species: Arabidopsis thaliana
Database: Gene Ontology annotations
Description: Catalysis of the hydrolysis of any N-glycosyl bond.
Identifier: GO:0016799
Parent terms: is a hydrolase activity, acting on glycosyl bonds
Child terms with annotated genes: NAD+ nucleosidase activity (1); purine nucleosidase activity (6); adenosylhomocysteine nucleosidase activity (1); DNA N-glycosylase activity (22); RNA glycosylase activity (2); NADP+ nucleosidase activity (1); ribosylpyrimidine nucleosidase activity (2); NAD+ nucleosidase activity, cyclic ADP-ribose generating (83); cytokinin riboside 5'-monophosphate phosphoribohydrolase activity (9)
Aspect: molecular function
Evidence codes: IDA direct assay; IEA electronic annotation

Genes annotated directly (1):
- PHS1: enables, IDA PMID:25431972; IEA

Genes annotated directly: enables, IEA (7):
AT3G12040, MMH-1, NSH3, NSH4, NSH5, URH1, URH2

Further genes annotated to more specific terms (116):
AT1G13635 AT1G15970 AT1G17600 AT1G17610 AT1G31540 AT1G47370 AT1G50510 AT1G51270 AT1G56540 AT1G63730 AT1G63740 AT1G63750 AT1G63870 AT1G63880 AT1G65850 AT1G69550 AT1G72860 AT1G72900 AT1G75090 AT1G75230 AT1G80850 AT2G16870 AT2G17060 AT2G32140 AT3G04220
AT3G07930 AT3G12710 AT3G25510 AT3G44400 AT3G44630 AT3G44670 AT3G50880 AT3G51570 AT4G04957 AT4G08450 AT4G09360 AT4G11170 AT4G12010 AT4G12740 AT4G14370 AT4G16900 AT4G16920 AT4G16940 AT4G16960 AT4G19500 AT4G19510 AT4G19520 AT4G19530 AT4G34840 AT4G36150
AT5G11250 AT5G17680 AT5G17970 AT5G18350 AT5G18360 AT5G18370 AT5G22690 AT5G38340 AT5G38350 AT5G40060 AT5G40090 AT5G40100 AT5G40910 AT5G41550 AT5G41740 AT5G41750 AT5G44680 AT5G44920 AT5G45060 AT5G45200 AT5G45230 AT5G46260 AT5G46270 AT5G46450 AT5G46490
AT5G46510 AT5G46520 AT5G48770 AT5G49140 AT5G51630 AT5G57970 AT5G58120 ATNTH1 CSA1 DME DML1 DML2 DML3 LAZ5 LOG1 LOG2 LOG3 LOG4 LOG5 LOG6 LOG7 LOG8 LOG9 MTN1 NTH2
OGG1 PMEPCRA PP2-A5 PP2-A6 PP2-A8 RLM1 RLM3 RPP1 RPP4 RPP5 RPS4 RPS6 SNC1 TAO1 UNG WRR4
